CDX2 (caudal type homeobox 2)
Homo sapiens, ChEA3 tissue library, lymphatic

Content: genes co-expressed with the factor in samples of this tissue

Co-expressed genes (300):
RP13-13A3.1, CIB3, OR5B12, CTC-311G1.2, RP11-428F18.2, KRTAP10-1, NARS1P2, PRSS2, GAPDHP36, SYF2P2, LSM3P2, CCL3P1, RP11-243J16.8, LRRC34P1, CTB-180A7.8, AP000648.3, CFTRP3, RP11-12D5.4, ADAM20P2, HSPD1P10, RP11-642E20.5, RP11-481A20.4, RP11-566F5.1, RP1-169I5.4, KRTAP5-8,
PABPC1P5, CTF2P, PAK1, RP11-158L12.2, RPL37P3, VN2R1P, GTF3AP5, RP11-484D4.3, AC097533.1, RP11-525E9.1, RP11-433P17.1, RP11-747H7.1, SUPT20HL2, COXFA4L3, RP11-790J24.2, XKR3, HLX, MTND2P5, AKAP14, RP11-857B24.3, RP11-570J4.1, CFL1P8, RP11-480D4.4, CTSH, RP11-1059L18.1,
RP11-187C18.4, RP11-69H7.4, CD101, OR3B1P, RPL18AP14, ACTN3, RP11-486E2.1, RP1-154J13.3, GM2AP1, OR4A5, DPP3P2, CTC-209L16.1, AC003002.4, GS1-257G1.1, OR10Y1P, ERICH3, RP11-364P2.2, SMIM9, MPPED2, MRPL15P1, MRPS16P1, ETV3L, ITGB7, MTND2P21, RP11-637O19.3,
CHCT1, PDSS1P1, CD86, GOLGA8EP, DNAJA1P1, C12orf75, RP11-348H3.2, OR52E5, NDUFB4P12, ATP5MC1P4, LAP3P1, CTC-308K20.3, HIGD2B, ZAR1L, RPS3AP2, CTD-2576D5.2, SPAG6, RP11-90P5.1, RP11-114H7.2, GRIN1, RP11-1217F2.1, PALM2AKAP2, MTND2P33, RPL23AP77, RP3-428A13.1,
RP11-622O11.5, FUNDC2P4, CETN4P, RP11-151M7.1, RP11-723C11.2, TXNP1, CATSPER3, TRIM51CP, TBCAP1, RP11-408E1.1, OR2W6P, RP13-26D14.2, ZNF299P, AC073310.4, RAP1BP3, RP11-114M1.3, ARPC3P5, MTND4P24, SIRPB1, LTC4S, MBD3L1, NPM1P22, RP1-172N19.3, OR52E6, RPS23P1,
BIRC8, RP11-227D13.2, ADGRG5, ALDOC, RP11-149F8.3, RP1-19N1.1, SUB1P2, C5orf52, OR10J7P, SAP18P1, ITGAX, RP11-1H8.6, RPS10P21, COL21A1, AL590762.6, RPL23P11, NCF2, OR7E100P, PPA1, OR56B2, RP11-520H14.1, NUDT19P4, MAN1A2P1, CYP26A1, DOK1,
GHC-210E9.2, RPL7AP69, EIF4E2P1, AK6P2, PYDC1, CICP2, RP11-787D11.1, RP11-467L13.5, NEURL3, RP5-875H3.2, TPI1P3, OSBPL9P3, ADGRD1, ALAS1, PNRC2P1, PSAT1P2, CDCP1, AC126544.4, GS1-388B5.1, HMGB1P29, CTD-2183H9.3, AC114755.5, DUOXA1, RP11-1017G21.3, APOL4,
OSTF1P1, RPL35AP15, CA13, KRTAP5-3, E2F6P1, TUBB8P8, TGM5, SFTPD, RPS15AP36, MKRN6P, RP4-535B20.2, MRPS11P1, RP5-1132H15.2, ISOC1, OR7E102P, ANP32BP3, CALML4, SIRPD, RP11-472I20.6, QRFPR, MTHFD2P6, NLRP2B, SMCO4, AC006153.3, RP11-63K6.1,
MTCYBP18, MTCO1P46, GOLGA8IP, RPL7P22, OR5D16, PLA2G12AP1, GOLGA8N, ALG2, RP13-824C8.2, RP11-357G3.1, CSF2RB, GPR151, RPL6P2, NT5CP2, RP11-216N21.1, GOLGA8J, GPAT3, SLC35F3, RP11-256G5.1, NIFKP3, RP11-372K20.1, GOLGA8CP, CYP4F34P, GNGT2, RP1-182O16.2,
NOD2, RPS7P5, MRPL48P1, OXCT2, AC003005.4, LTB, RP11-438O11.1, RP11-426L16.10, REXO1L12P, LOXL3, OR56A1, C19orf38, SCPEP1, PRSS30P, CNOT7P1, RPL30P4, DUX4L37, CCDC89, IFITM5, RP1-199J3.5, ZSCAN12P1, FAM220CP, RP11-45P22.2, SV2A, RPL23AP21,
CPT1C, CYP2A7, RP11-289K10.1, RP11-503I22.2, KLHDC9, HLA-G, CYP2G2P, GALR2, RANP3, NEK2P4, REEP5, RP11-77G22.2, NKAIN3, METTL15P3, SAMM50P1, RP11-203L2.3, CKLF, ATP5F1AP1, ZNF705D, MTATP6P15, GJA10, UNC119, GPX1, MTND4P13, FAM218A,
VPREB1, RP11-385J1.3, BCAP31P2, CD2, GAPDHP75, TREML1, RPL36AP13, CYCSP29, UBA52P3, PTGER3, OR5K1, RPL23AP72, FBXO7, RP11-492I2.1, CCL1, FCGR2C, LTA, CCR1, RPA2P2, SEPHS2P1, PPIAP14, DNAJA1P2, ABCG4, RP11-8H2.1, HNRNPA1P5
